Gene list: ccl19
Organism: Homo sapiens
Source: Harmonizome dataset GeneRIF Biological Term Annotations
Set type: biological term
Association: gene-biological term associations from literature-supported statements describing functions of genes
Measurement: association by literature curation
chemokine (C-C motif) ligand 19. This antimicrobial gene is one of several CC cytokine genes clustered on the p-arm of chromosome 9. Cytokines are a family of secreted proteins involved in immunoregulatory and inflammatory processes. The CC cytokines are proteins characterized by two adjacent cysteines. The cytokine encoded by this gene may play a role in normal lymphocyte recirculation and homing. It also plays an important role in trafficking of T cells in thymus, and in T cell and B cell migration to secondary lymphoid organs. It specifically binds to chemokine receptor CCR7. [provided by RefSeq, Sep 2014] (NCBI Entrez Gene Database, 6363)

Genes (21):
- AKT1 (AKT serine/threonine kinase 1)
- ARR3 (arrestin 3)
- ARRB2 (arrestin beta 2)
- C1QC (complement C1q C chain)
- CCL19 (C-C motif chemokine ligand 19)
- CCL20 (C-C motif chemokine ligand 20)
- CCL21 (C-C motif chemokine ligand 21)
- CCL22 (C-C motif chemokine ligand 22)
- CCR7 (C-C motif chemokine receptor 7)
- CCRL2 (C-C motif chemokine receptor like 2)
- CD83 (CD83 molecule)
- CXCL12 (C-X-C motif chemokine ligand 12)
- CXCL13 (C-X-C motif chemokine ligand 13)
- CXCR5 (C-X-C motif chemokine receptor 5)
- ICAM1 (intercellular adhesion molecule 1)
- MTOR (mechanistic target of rapamycin kinase)
- NFKB1 (nuclear factor kappa B subunit 1)
- PEG10 (paternally expressed 10)
- PIK3CG (phosphatidylinositol-4,5-bisphosphate 3-kinase catalytic subunit gamma)
- RELB (RELB proto-oncogene, NF-kB subunit)
- WAS (WASP actin nucleation promoting factor)
